Set: intrinsic apoptotic signaling pathway in response to dna damage
Species: Homo sapiens
Database: Harmonizome dataset GO Biological Process Annotations
Description: A series of molecular signals in which an intracellular signal is conveyed to trigger the apoptotic death of a cell. The pathway is induced by the detection of DNA damage, and ends when the execution phase of apoptosis is triggered. (Gene Ontology, GO_0008630)
Link: http://amigo.geneontology.org/amigo/term/GO:0008630
Set type: biological process
Association: gene-biological process associations from curated gene annotations
Measurement: association by literature curation

Genes (76):
ABL1, AEN, ATM, BAD, BAG6, BAK1, BAX, BCL2, BCL2A1, BCL2L1, BCL2L10, BCL2L11, BCL2L2, BCL3, BOK, BRCA1, BRCA2, CASP14, CASP2, CASP9, CDIP1, CDKN1A, CHEK2, CIDEB, CRIP1,
DDIT4, DYRK2, E2F1, EI24, EP300, EPHA2, ERCC6, FNIP2, HIC1, HIPK1, HIPK2, HMOX1, HTRA2, IER3, IFI16, IKBKE, MAEL, MBD4, MCL1, MLH1, MOAP1, MSH2, MSH6, NFATC4, NUPR1,
PGAP2, PHLDA3, PIK3R1, PMAIP1, PML, POLB, PRKDC, PYCARD, RPS27L, SFN, SHISA5, SIRT1, SNW1, SOD2, ST20, TMEM109, TNF, TNFRSF1A, TNFRSF1B, TOPORS, TP53, TP63, TP73, UACA, USP28,
XPA
